Organism: Homo sapiens
Source: Harmonizome dataset Klijn et al., Nat. Biotechnol., 2015 Cell Line Gene Expression Profiles
Set type: cell line
Association: gene-cell line associations by differential expression of gene across cell lines
Measurement: gene expression by RNA-seq

High expression (1044):
DCTN6, TBXAS1, DUSP18, LOC100652894, LEPROTL1, NEMF, FBXO34, DNAAF2, CEP76, SYNJ2BP, SNRPD3, SARAF, RPL36AL, GNE, KLHDC2, SNX32, SMAD2, L2HGDH, MYO5B, KIAA1671, MLH3, RPL17-C18orf32, CABIN1, SYNJ2BP-COX16, SMAD7,
FKBP3, TOGARAM1, MAP4K5, MUC12, RDH11, BMP4, AP5M1, SPATA7, COX16, GTF2E2, CNIH1, ZNF3, PPP2R5E, RALA, SYPL1, RPS29, AXDND1, ATE1OSP, NOX1, ACER2, OTUB2, LOC100294033, PTGR2, PSMA3-AS1, NAT9,
SRI, ACOX1, SIPA1L1, ZBTB1, C9orf85, AKAP5, SMARCB1, PMS2P9, KCTD14, TRMT5, ACAA2, KDM7A-DT, BCR, DLEC1, LINC00933, RPL17, HERPUD2, GNPNAT1, PSMA3, GPX2, ZBTB25, ARID4A, EXOC4, MUC3B, TSPAN6,
ACTR3B, PDIA4, HOMEZ, KLHL28, RPS6, PLPP6, TMPRSS5, NODAL, ZSWIM5, KDM7A, NAA30, ZNF774, BHLHE41, CCDC181, NAPEPLD, YAE1, FUT2, MUC3A, H3-3B, SLC39A10, SSBP1, PPP2CB, RTRAF, ACAA1, SEC23A,
WASL, ARMC10, SMCHD1, ACP6, EXD2, PLEK2, TMEM260, WDR89, SLC35D1, GSKIP, VTI1B, CLDN12, NDUFC2-KCTD14, EPHB4, FAM177A1, ARF6, PSTPIP2, DNAL1, NT5C, C18orf32, GCNT1, LOC646999, MRPS35, ZBED8L, NUDT2,
PRORP, SMAGP, HDHD2, CANT1, GALNT11, CFAP53, MAPK15, JKAMP, KLHL3, TMEM139, ACTR10, MORC4, LOC100506499, CCDC146, ATP5F1A, LMBR1, AP4S1, DDTL, ZNF786, NUP85, CA13, NEDD8-MDP1, ALDH2, MED6, LINC01588,
NDUFC2, USP12, DDT, IER3IP1, PPM1A, ARHGAP27P1, TMEM54, COG5, SACK1E, LGMN, ERN2, CDC42BPA, TTC39B, TEN1, NEDD8, SLC12A9, PLEKHM1P1, TRAPPC6B, ATXN7L1, LINC00673, REPIN1, MTAP, EFL1, ZNF277, PLEKHG3,
UNK, ZNF394, SNORD58B, TRIM4, HPDL, TCAF1, CLOCK, MED21, GALNT4, POC1B-GALNT4, SH3BGRL2, FUT8, SLC11A2, EFNB2, POC1B, KMT2E, PMPCB, TEN1-CDK3, S100A10, REPS2, PGM2L1, TMEM185B, GUCD1, RHBDF2, PSEN1,
SLC44A4, TGIF1, RFK, DENND4C, PLEKHG1, HSD17B12, COPG2, DNAH12, SAMD13, SUMO2, RPL38, ERH, FUT8-AS1, TWF1, ARHGAP5, TMEM216, RNY5, ZFAND5, FAM135A, ATP6V1D, ABHD3, SLC25A24, IFT22, PLEKHA6, MUC6,
SOCS4, TM7SF3, CNOT4, HES1, GCC2, PPIL6, MIF4GD, PEX6, DNAAF4, PREP, CASD1, SLC2A12, DYM, PKDREJ, MLEC, HDAC2, PABIR1, FOCAD, NME7, POLE2, GSTK1, ACTRT3, TMEM94, KRCC1, GATAD1,
TIMM9, TTLL5, NMU, C14orf119, MKRN1, PTPN4, ANXA9, CUX1, TMX1, LRRC75B, RAB25, STK38L, KLHL9, SYTL2, GUCY2C, CLCN3, CTIF, ABRACL, PUS7, TSEN2, TNPO3, NFKBIA, DYNC2I1, GCH1, PRPF39,
MRPS33, DENND11, LAMTOR4, SHB, MEX3C, POR, MAPRE3, RPSAP9, AIG1, PANK1, NIPSNAP1, CDK13, GAL3ST4, STYX, LCK, PIGC, MISP, ACTG1, NT5DC1, PAQR8, TFCP2, PLEKHH1, CYP3A5, KLF5, OSBPL7,
MIA2, COP1, KCNK7, ARMC7, FANK1, IFT56, CHURC1, GORAB, ORC2, WEE2-AS1, GOLPH3L, DHRS7, MIF-AS1, ELF3, TMEM63A, PRELID2, IL23A, MIF, LRR1, COPS6, LLGL2, TMEM35B, STAMBPL1, ADSS1, SLC67A2,
PLEKHA4, STT3B, AP1G2, MYO15B, ZNF114, CEACAM1, TRIP6, GSAP, LURAP1L, SOS2, TFR2, SLC39A9, UNC13D, RAP2A, CMPK1, AP4M1, VILL, ZDHHC3, LGALS3, SPECC1L, SMAD4, MANBA, NPHP1, S100A2, LY6G5C,
TFIP11, ARG2, MGAT2, MYL12B, CDC14A, ATP5MF, S100A11, ACOT11, SRP54-AS1, RPS6KA3, OSTF1, CLBA1, ITGA9, FGGY, CARNMT1, TMEM182, MGST3, BAIAP2L1, ABHD17C, SINHCAF, DNAJC10, ATP5MF-PTCD1, TJP2, MBOAT1, SMURF1,
FAM151A, CAAP1, GDPD3, CEMIP, STARD3NL, ARK2N, SAMD12, PCCA, AK3, MBIP, CALML4, SKIL, GGH, LRRC37A3, PIK3C2B, RSPH1, ZNF212, WRN, ST7-OT3, DNAJC2, CASK, DPY19L1, JAG1, POMZP3, ZFYVE26,
ERMAP, ELOVL1, RUNDC1, CFAP69, PSMC6, PPP1R35, UBE2R2, EEPD1, EXOC5, S100A6, GMFB, TBPL1, B3GALT4, PRR13, DGAT2, CAPZA2, LGALS4, EPHA2, RALGAPA1, ZNF280D, GGT1, LOC100129924, RHOBTB3, STMP1, METTL23,
MNAT1, TNS4, ARSD, EPB41L4A, ATP1B1, ST7, XYLB, AXIN2, NMRK1, MBLAC1, CGRRF1, RAPGEF2, CASP2, SSX2IP, SLC7A8, ERO1A, DMAC2L, RNF224, UBXN8, POLR2J, HDAC1, TEP1, SESN1, DNAH7, AREL1,
RNF149, TM9SF2, TSEN54, SNORD58A, SSPN, DCDC2B, SLC39A11, DDX23, GASK1B, SPRED1, ATG14, COLGALT2, SATB1, RNF139, MMP11, SDHAF4, TAF6, WDR97, VSIG10, MSH3, AIFM3, TTC5, KTN1, CMTM6, SRGAP3,
BCDIN3D, PARS2, CCDC120, REPS1, LOC100287042, LAMB1, SLC1A1, RPP25L, CDK3, METTL2B, MIS18BP1, MIPEPP3, STK26, CD55, TAS2R5, DMAC1, TMEM53, MAX, NR4A1, SHROOM3, CHCHD3, LOC100289511, DNM3, ACVR1B, PERP,
RHEB, RASL11A, POP1, LOC100506411, SBSPON, PRR15L, PLEKHA8P1, NUMB, CHMP4A, MIR555, FIS1, PRKAB1, MPIG6B, RAPGEFL1, MKLN1, CHMP1B, STXBP3, DLD, NBEAL2, FAM185A, PPP2R5A, SRP54, HECTD1, SEM1, CDKL1,
SH3D19, BCL2L15, FSCN2, DAZAP2, KIAA1549, AANAT, ITPR2, TMED10, RIOX1, FIBP, GTF2IRD1, CNOT11, DLGAP1-AS2, TRAF5, SMKR1, CLDN4, MFSD6, MTIF3, MYO1D, MIR4743, RPS12, PEX7, CIPC, IQANK1, IQCN,
MLLT3, GOLIM4, STYXL1, RAB36, RNASE4, TSPAN15, DDX11-AS1, SOX9, UBN2, ZKSCAN1, SYTL4, PIP4P1, NUB1, AMMECR1, PRKAG2, RTKN2, PPA2, ANKRA2, KDM4C, GSEC, ARHGAP32, TRIM2, SNTB1, CDK5, TMEM60,
CNNM4, TTC9, LOC100506321, TSGA13, KLHDC10, PABPC1, GGA3, ATP5PD, TMEM59, GALNT6, ATP8A1, TRIB1, DNAH10, CEP41, NGDN, DCAF12, CHMP5, STEAP2, ARHGAP27, ARF5, GNB2, HIGD1A, DLGAP1-AS1, PCNX1, ARHGEF39,
DORIP1, ARRDC4, LYG2, ANG, RHBDL2, LGALS3BP, FAM47E, CHURC1-FNTB, LOC100133091, ASL, E2F5, FER1L4, ENGASE, ITGB4, ARHGEF10L, SLC38A6, SLC34A3, GRHL3, LANCL2, KHNYN, FAM120C, SEMA4G, C8G, C4orf36, CXADR,
EBPL, SLC7A7, AP1S3, KLHL42, ME2, CLTA, GOLGA5, CRY1, S100A5, LUZP6, MTPN, DAD1, LNX2, MPL, DQX1, PNP, PLS1, CHIC1, ABHD11, TBC1D10A, DDHD1, SGPP1, TOMM20L, MOSPD3, VCPKMT,
SELENBP1, TIGD1, ST7-AS2, KLF10, LRRCC1, NKPD1, PLCD1, MFSD8, MSLN, NOXA1, IL17RD, LOC728613, ANXA3, GSDMA, HR, MRPS7, SCARNA17, STEAP1, NRDE2, SNHG16, PKP2, ABHD17B, NECTIN4, TES, ST7-AS1,
IFT74, C1orf116, POLR1D, APPL2, ZNF644, PAK1, TMEM225B, RPS10, TCP10L, KCTD2, ZNF620, STXBP5L, TMEM117, HID1, SNX6, LOC100049716, RNF170, NAMPT, LOC100507507, SLC35A3, RABGGTB, SRP68, ZNRF3, SCYL3, SAV1,
ARPC1A, SPTLC2, EFNA4, FLVCR1, PAXIP1-AS2, GCOM1, ARHGAP26, TMEM87A, DNAJC1, RBPMS, METTL4, ALG1L2, UNC13B, NKD2, PADI2, SELENOF, GDE1, DNAJC15, ZHX2, APTX, GPBP1L1, C2orf15, WNK4, TBC1D8B, ARHGAP42,
MYO6, NHS, RPL21, PIWIL4, PCNX4, GSDMB, PLCH1, EAPP, TYW2, VESTAR, ACVR2B-AS1, TMTC2, THTPA, CTNND1, USP54, GSR, BAG1, TRAK1, C1orf226, KIFAP3, LPAR6, YBX2, BRMS1L, SORL1, DLST,
TRABD2A, MYD88, TOM1L2, DRAM2, PITPNB, DTX2, MTFR1, OCIAD2, KCNN4, UBE2H, RAB27B, SLC12A2, MDH2, BCDIN3D-AS1, PNPLA8, SRSF5, TNFRSF21, ZBTB12, RPL31, DIP2B, CCDC107, KLC4, NUP205, CTSS, DUSP4,
ZSCAN16, TESK2, PFDN5, SLC26A5, SNX27, RN7SL2, TMX2-CTNND1, CD164, PLEKHG6, RNF43, LOC100288846, HAUS1, MAP7, ZFHX3, ASIC3, PPP2R3C, SCARNA16, ETS2, DUS4L, MECOM, VPS54, AHCYL2, NUDT9, SLC37A3, SMIM22,
MCM7, TM9SF3, IMMP2L, NAB1, RND1, ZSCAN21, IRF2BP2, CSTPP1, PTCD1, METTL25B, NDFIP1, PAPSS1, DCAF1, PDAP1, DCST2, ADORA2B, CCNB1IP1, C1orf21, POLR1C, TSPAN1, APEX1, FAR2, FLJ23867, MGC16275, TMBIM6,
NDUFS5, RARRES1, MTHFD1, RPL8, KRT8, LINC00482, TMEM87B, DLG3, LDLRAD1, MAL2, RTCA, SLC37A1, ANO6, SDR39U1, SLC18A2, KLHDC1, PLAA, CERS6, FUT1, BIK, PAN3, KIF13B, SP1, USP53, ENOX2,
ZP3, TCAIM, CCNO, SOWAHC, ATP1A1, MAP3K21, MIB1, FBXW4, FXN, AMIGO2, ZDHHC14, GMPR2, IMPDH1, BPNT1, TOPORS, GTF3A, EPC1, EPCAM, PEMT, PTPN13, HSD17B11, CD46, ZDHHC11, AMACR, MPZL1,
ABHD16A, ASPHD2, GCC1, ARFIP1, HEATR4, ZNF70, SRPK1, NAPG, CHMP2B, GALNT3, ZNF16, SNRPD1, PHKA1, ABCC3, BAZ1A, BICDL3P, ACVR2A, SRSF8, PSCA, WAC-AS1, TMED10P1, KRTCAP3, KRAS, SFT2D1, CHDH,
CCDC148, FBF1, ESRP1, MYL12A, B4GALT4, RAB4A, UBAC2, GPT, SPTSSA, C1QTNF3-AMACR, ZNF398, TMEM141, TTC8, LOC643072, PSME1, MIR3654, TIGD2, OSGEP, PPP2R5C, CDC42BPB, SC5D, RIOK3, RRAGA, MEST, ZFAND6,
ZNF792, SMIM5, CBX8, FAM117B, CCDC192, VPS41, SEPTIN7, MGC72080, NUAK2, PPP1R12B, ZNF600, DTX2P1-UPK3BP1-PMS2P11, CASP6, GGACT, SMPD2, EXOC6, ENC1, MRPL38, DIAPH2, PLLP, NOS3, GALK1, CYRIB, DOCK9, ACYP1,
SLC29A3, RFX3, FAM151B, KIAA0586, CEMIP2, CHRNA5, GALNT1, ARHGAP39, ZC2HC1C, MAP7D2, CARMIL1, B3GALNT2, STK38, PATJ, TXK, CCDC24, CETN2, NIPAL1, PSMG2, PRUNE1, TCF7, PDIA3P1, DPAGT1, ALDH3A2, SETD3,
ESCO1, MLANA, ZNRD2-DT, TMEM144, MIR4658, ZNF839, CYSTM1, TRIM65, UBAP1, CMTR2, ENKUR, YLPM1, SLC60A2, BMAL2, C3orf52, NOXO1, SMU1, S100A4, ARHGAP18, SLC16A5, TACC2, LMTK2, PPP3CA, RASAL1, FDXR,
GMDS, SPICE1, CCNI2, RPP25, MST1R, EIF3E, PKN2, IGFBP2, SPATA6L, MACROD1, ERBB3, RCOR1, ZNF326, FGD5, SLC45A3, MBD1, PTPN12, GPR35, ME1, MGC27345, NFE2, CAST, PTPRB, AQP6, RUNX1,
CUL1, ALG8, TMEM248, C1GALT1C1, SPATA9, CCDC30, KLHL23, VDR, PHOSPHO2-KLHL23, OSBPL10, SRRD, ERBB2, MIR4728, MANEA, CASTOR3P, DTX4, CHKA, LDAF1, WFS1

Low expression (547):
ZHX3 FER GABARAPL2 ACO2 POLR3H TERF2IP TMEM222 KARS1 TOP1P1 GPR155 CCDC126 SLC66A2 EIF3B ZNF438 UCK1 PANK4 ANKRD54 MFN2 ODF2 VAV2 GARS1 SSBP2 RORA MAD2L2 WIPI2
TBL1X TEX56P RFWD3 TIMM21 XPA TRNAU1AP RNF216P1 JAZF1 MALSU1 ASB6 EDARADD RPP40 TOM1 RPA3 MIR7-1 SLC31A2 NEDD4 DHDDS TOR1B INTS15 HECTD2 SMPD1 CSGALNACT2 ADAT1 TBCA
SYNJ1 AP2M1 CCDC137 RNF216 DCXR LOC401320 NPLOC4 FN3KRP ARPC5L FAM220A PPP6C HCN2 SIRT2 PSMD2 ALG10B ZNF700 UBQLN1 UBE2J2 ABCA5 FBXO48 ZBTB17 PXK ARFIP2 MSRA TBCD
ARHGDIA NAIF1 ZBTB43 ST6GALNAC6 RANGAP1 UTRN BRAT1 POLDIP3 TCF25 TBC1D9 TBCCD1 C21orf91 TMX3 ZNRF2P2 PRPF4 URM1 TXNL4A NIPSNAP3A FYTTD1 DPM2 SNAPC2 MALINC1 PUSL1 ZNF550 CERK
FOXO1 NTMT1 ZC2HC1A IQCJ-SCHIP1 PCYT2 GDF9 GAPVD1 TBC1D13 RNF130 STMN1 DAGLB SMPDL3A RAPGEF1 CDK11B PHF13 FOXN3 FOXK2 CPTP PSMB7 CFAP20DC RAD23B RASA4 CENPP FBXO31 DNAJC6
GPR146 PSMD8 DESI1 TMEM201 CHORDC1 LMAN1 ECI2 IRX5 NLRC5 CIZ1 RBAK-RBAKDN MCM5 SLC37A2 CEP126 RFNG DCHS1 LOC646214 SMARCA2 DSN1 KIF4B THAP3 DENND1A HYCC1 PALS2 SLC24A5
SLC35A5 SCHIP1 TTLL11 AP1M1 NIPSNAP3B TMEM151B FAM114A2 SOX12 CDK9 AIMP2 AAR2 FZD6 LRRC47 TXN2 PRKACA GRK6 ACOX3 GRWD1 CTNNA1 GOLGA1 SRM DEF8 TEX261 ZFP1 DNAJC25
GPS1 INTS1 GKAP1 ENO1 COMMD1 EEF1E1-BLOC1S5 CYBC1 BICD2 GABARAPL1 NDUFA6 FKBP15 CARS1 ENO1-AS1 RPA2 FAM174A DDX41 ZNF440 CLGN FOXJ2 POLR1F ZFAND2A GTPBP1 ZNF593 RPS19BP1 ZBTB40
LOC100129216 TSTD2 DIPK2A PKD1L2 CIC QSER1 LOC730183 NUDT7 KLHL7 ZNF346 CCZ1B CDH4 ATP6V1G1 IARS1 TTC16 KLHL21 ZNF833P KBTBD2 PDK2 RBFA TPGS2 AURKAIP1 TSHZ1 NPL MVK
CTU2 SPOUT1 TMEM170A RASGRP1 SNRNP27 VPS4B PRADC1 NPTXR ATAD3A CHST12 CEP85 NPB LENG1 APLP1 CCNF NTAN1 RAC3 PLEKHG4B CSNK1D ZNF516 MRM2 RTTN LINC00999 PALM2AKAP2 IL6R
KIF20A SNORD63 RBX1 HCP5 ARHGAP10 SLX4 ZBTB10 LINC00339 SNTA1 KLF13 HCFC2 MIR3610 NCAPH2 CLEC16A DRG1 WDR59 CATSPERE DCBLD2 TRIB2 EXOSC2 CHST11 DENND4A XRCC6 MARCHF8 CYLD
MRAS GTSE1 PTGES2 RBAK LOC100130331 CENPM EPOR FHIT SUN2 IL15RA RRP1 ZNF69 PLEKHM2 NUDT1 NCOA1 TBC1D24 FJX1 RRP8 TMOD1 NUP214 SLC25A36 SNX8 TAOK2 CRNDE FBXW2
GNA12 VPS4A ADNP2 TEX14 FAM53C RUBCN GOLGA2 SP4 ZNF613 LMF2 SNX1 LSS SNX19 UBIAD1 HRAS LOC81691 RNF166 RER1 TMEM268 PRRC2B EIF4ENIF1 MYADM VKORC1 ABCF3 MIR3651
TSLIG3A CCDC88A C9orf78 PSMG3 HP1BP3 OSBPL6 DAPK3 TBC1D10B BNIP2 TMEM86A LOC400590 CTDP1 ARL16 CNDP2 LOC100505942 TAF3 PRNP SERPINI1 NUDC SNORA84 GET4 RNH1 ALCAM LOC286367 CCDC77
MTHFSD RNF144A ARHGAP33 SMC2 LOC100129215 MPC1 C16orf95 NOCT MT2A SNORA20 LY6E SLC41A3 LINC01431 B3GALT6 TRIM9 ABL1 CEP85L FZR1 AP5Z1 KCTD7 MOCS2 SLC66A1 PDPK1 CKS2 SESN3
MAD1L1 SNX18 KYAT1 ZNF12 NHLH1 CHLSN LIN37 BMAL1 ZBTB11 CERS1 LIX1L MTOR LOC100506023 METAP1D PI4K2A PRKCH ECI1 IKZF5 MGAT1 FGD1 HPS5 MEX3B INTS11 TNK2-AS1 ZNF778
CDK11A TAB1 SAMD11 FERRY3 LOC401010 TRPS1 ERC1 CYCS MRPL12 ZNF625-ZNF20 TSPAN10 GLE1 ELP1 PLEKHF1 RNF40 APOBEC3B LRFN1 TRIQK ST3GAL1 PAF1 ZC3H7B TTBK2 TMEM45A WASF2 VPS13D
EEF1E1 NUMBL LINC01530 SPAG16 KIAA0513 NRXN2 PSMG4 COMMD9 TTLL7 SLC36A1 CFDP1 MTRNR2L1 RAB3IL1 POP4 FREY1 ELOA SLC4A1AP ZNF20 RABEPK LOC338667 PRSS53 LNP1 SLC35E1 FAAP100 POLE3
NUP153 NAB2 ATM DDX49 NAALAD2 EXOSC10 GREB1 ZNF136 AASS AP2S1 ANKRD44 SAMM50 LOC401127 MAPK12 SIRPA CPPED1 ERICH6 GSDME DNAJC27-AS1 LDHC EMG1 GDF1 HGS ZXDC KLHL36
THBS2 NDUFA8 GGN C19orf47 RAB6B SIRT7 ZDBF2 RRP7A TARS3 NRGN UBXN7 MAPK11 VLDLR ECPAS DENND2C PTTG1 CHRNA10 NARF ITGA1 GCAT DNAJC11 ASPSCR1 KLRG1 NEIL3 PCYT1A
NQO2 DUSP14 SESN2 NFKBID AP5S1 STARD4-AS1 NOD1 MYEF2 SIN3B NR3C1 TMEM14C SLC31A1 SNORD94 PTCD2 DCAKD DUSP7 R3HCC1 EPS15L1 MSN RRP7BP CHMP7 RBSN PEX14 MEIOC STARD9
NDUFA6-DT CBX6 YKT6 MYH10 CYB5R3 ZBTB46 SEC22A TMOD2 FGFR1 FBXL18 MCTP1 RNF4 PIGN ZNF512B CDON SELENON HIRIP3 NOL7 OTULIN FTCDNL1 TRIM66 AKR1B1

Gene list: SK-CO-1
disease: colorectal adenocarcinoma (colon primary) (Cell Line Ontology, CLO_0009035)
